TG(22:1(13Z)/22:2(13Z,16Z)/22:5(7Z,10Z,13Z,16Z,19Z))
Homo sapiens, Harmonizome dataset HMDB Metabolites of Enzymes

Link: http://www.hmdb.ca/metabolites/HMDB51762
Set type: metabolite
Association: protein-metabolite associations by manual literature curation
Measurement: association by literature curation

Genes (34):
- APOA1 (apolipoprotein A1)
- APOA4 (apolipoprotein A4)
- APOA5 (apolipoprotein A5)
- APOB (apolipoprotein B)
- APOC3 (apolipoprotein C3)
- APOE (apolipoprotein E)
- CD36 (CD36 molecule (CD36 blood group))
- CEL (carboxyl ester lipase)
- CES1 (carboxylesterase 1)
- CETP (cholesteryl ester transfer protein)
- CPT1A (carnitine palmitoyltransferase 1A)
- CPT1B (carnitine palmitoyltransferase 1B)
- CPT2 (carnitine palmitoyltransferase 2)
- DGAT1 (diacylglycerol O-acyltransferase 1)
- DGAT2 (diacylglycerol O-acyltransferase 2)
- LIPA (lipase A, lysosomal acid type)
- LIPC (lipase C, hepatic type)
- LIPE (lipase E, hormone sensitive type)
- LIPF (lipase F, gastric type)
- LIPG (lipase G, endothelial type)
- LPL (lipoprotein lipase)
- MGLL (monoglyceride lipase)
- MOGAT1 (monoacylglycerol O-acyltransferase 1)
- MOGAT2 (monoacylglycerol O-acyltransferase 2)
- MOGAT3 (monoacylglycerol O-acyltransferase 3)
- MTTP (microsomal triglyceride transfer protein)
- P4HB (prolyl 4-hydroxylase subunit beta)
- PLB1 (phospholipase B1)
- PNLIP (pancreatic lipase)
- PNLIPRP1 (pancreatic lipase related protein 1)
- PNLIPRP2 (pancreatic lipase related protein 2 (gene/pseudogene))
- PNPLA3 (patatin like domain 3, 1-acylglycerol-3-phosphate O-acyltransferase)
- PNPLA4 (patatin like domain 4, phospholipase and triacylglycerol lipase)
- SLC27A1 (solute carrier family 27 member 1)
